GO term: regulation of mitotic centrosome separation
Species: Caenorhabditis elegans
Database: Gene Ontology annotations
Description: Any process that modulates the frequency, rate or extent of the separation of duplicated centrosome components at the beginning of mitosis.
Identifier: GO:0046602
Parent terms: is a regulation of cell cycle process
Regulates: regulates mitotic centrosome separation
Child terms with annotated genes: negative regulation of mitotic centrosome separation (2)
Aspect: biological process
Evidence codes: IMP mutant phenotype

Genes annotated directly (1):
- efa-6 (Exchange factor for Arf-6): involved in, IMP PMID:21076413

Further genes annotated to more specific terms (2):
- hcp-3 (Histone H3-like centromeric protein hcp-3)
- hcp-4 (HoloCentric chromosome binding Protein)
